# neuroblast development (GO:0014019)

Organism: Drosophila melanogaster
Source: FlyEnrichr library GO Biological Process GeneRIF Predicted zscore
Set type: genes predicted for the term from their co-expression with genes already linked to it

Genes (36):
Nup358, XNP, DCP2, Psi, Mi-2, east, rod, N, Polr2A, enok, chif, mask, spen, mld, kis, jumu, Nup153, E(bx), Spc105R, Rok, pon, pzg, Sym, PDZ-GEF, Ino80,
Wnt5, Cap-D2, DIP2, kug, Nup98-96, Set8, jing, msps, hang, fs(1)h, Nipped-A
